Set: pronephric proximal tubule morphogenesis
Species: Danio rerio
Database: FishEnrichr library Phenotype GeneRIF
Set type: genes linked to the term through PubMed papers that mention both

Genes (11):
irx1b mecom mnx2b notch1a ocrl osr1 sim1a slc20a1b wnt8a wt1a wwtr1
